# ectoderm development

Organism: Homo sapiens
Source: Gene Ontology annotations
Aspect: biological process
Evidence codes: IEA electronic annotation; ISS sequence or structural similarity; TAS traceable author statement

The process whose specific outcome is the progression of the ectoderm over time, from its formation to the mature structure. In animal embryos, the ectoderm is the outer germ layer of the embryo, formed during gastrulation.

Genes annotated directly (6):
- SMURF1 (SMAD specific E3 ubiquitin protein ligase 1): involved in, TAS PMID:10458166; IEA
- KRT6B (keratin 6B): involved in, TAS PMID:9618173
- STX2 (syntaxin 2): involved in, TAS PMID:8466509
- ZBTB7B (zinc finger and BTB domain containing 7B): involved in, TAS PMID:7937772
- AMER2 (APC membrane recruitment protein 2): involved in, ISS
- VAX2 (ventral anterior homeobox 2): involved in, TAS PMID:10485894

Further genes annotated to more specific terms (5):
- EDA2R (ectodysplasin A2 receptor)
- ITGA6 (integrin subunit alpha 6)
- ITGAM (integrin subunit alpha M)
- LHX1 (LIM homeobox 1)
- MIR145 (microRNA 145)

Identifier: GO:0007398
Parent terms: is a tissue development; is a animal gross anatomical part developmental process
Child terms with annotated genes: ectoderm formation (1); ectodermal cell differentiation (4)
